cellular response to thyroid hormone stimulus (GO:0097067)
Homo sapiens, miEAA, GO Annotations indirect mature

microRNAs (172):
hsa-miR-1294, hsa-miR-4691-3p, hsa-miR-155-5p, hsa-miR-8485, hsa-miR-6509-3p, hsa-miR-20a-5p, hsa-miR-221-3p, hsa-let-7g-5p, hsa-miR-6874-5p, hsa-miR-7162-3p, hsa-miR-6758-3p, hsa-miR-590-3p, hsa-miR-6795-3p, hsa-miR-574-5p, hsa-let-7e-5p, hsa-miR-6809-3p, hsa-miR-30a-5p, hsa-miR-570-5p, hsa-miR-4291, hsa-miR-329-3p, hsa-miR-519d-3p, hsa-miR-4658, hsa-miR-4310, hsa-miR-200c-3p, hsa-miR-20b-5p,
hsa-miR-98-5p, hsa-miR-3659, hsa-miR-3689a-5p, hsa-miR-196a-5p, hsa-miR-4429, hsa-miR-6849-3p, hsa-miR-96-5p, hsa-miR-5002-5p, hsa-miR-331-3p, hsa-miR-31-5p, hsa-miR-425-5p, hsa-miR-6086, hsa-miR-3934-3p, hsa-miR-4433a-3p, hsa-miR-4500, hsa-miR-6862-3p, hsa-miR-4793-5p, hsa-miR-4797-3p, hsa-miR-106b-5p, hsa-miR-6873-3p, hsa-miR-27b-3p, hsa-miR-6500-5p, hsa-miR-124-3p, hsa-miR-452-5p, hsa-miR-7157-5p,
hsa-miR-544b, hsa-miR-664a-5p, hsa-miR-500b-3p, hsa-miR-6073, hsa-miR-4633-3p, hsa-miR-4677-3p, hsa-miR-6755-3p, hsa-miR-320a-3p, hsa-miR-3149, hsa-miR-1537-5p, hsa-miR-4433b-5p, hsa-miR-125b-5p, hsa-miR-921, hsa-miR-93-5p, hsa-miR-362-3p, hsa-miR-24-3p, hsa-miR-4748, hsa-let-7b-5p, hsa-miR-6895-3p, hsa-miR-3926, hsa-miR-129-5p, hsa-miR-204-5p, hsa-miR-4436b-5p, hsa-miR-4264, hsa-miR-320c,
hsa-miR-4458, hsa-miR-21-5p, hsa-miR-6515-3p, hsa-miR-6750-3p, hsa-miR-15b-3p, hsa-miR-6836-3p, hsa-miR-101-3p, hsa-let-7a-5p, hsa-miR-4794, hsa-miR-33a-5p, hsa-miR-1238-5p, hsa-miR-6790-5p, hsa-miR-411-5p, hsa-miR-6784-3p, hsa-miR-6864-3p, hsa-miR-3689f, hsa-miR-7854-3p, hsa-miR-1244, hsa-miR-502-5p, hsa-miR-223-3p, hsa-miR-3161, hsa-miR-320d, hsa-miR-92a-3p, hsa-miR-17-5p, hsa-miR-511-5p,
hsa-miR-218-5p, hsa-miR-944, hsa-miR-4464, hsa-miR-137-3p, hsa-miR-4646-3p, hsa-miR-3622b-3p, hsa-let-7c-5p, hsa-miR-140-3p, hsa-miR-4778-5p, hsa-miR-202-3p, hsa-miR-5087, hsa-miR-2053, hsa-miR-4775, hsa-miR-6870-3p, hsa-miR-1251-3p, hsa-miR-3672, hsa-miR-1271-5p, hsa-miR-6826-3p, hsa-miR-6887-3p, hsa-miR-30c-5p, hsa-miR-3622a-3p, hsa-miR-4735-5p, hsa-miR-8055, hsa-miR-3152-5p, hsa-miR-4679,
hsa-miR-8066, hsa-miR-1236-3p, hsa-miR-603, hsa-miR-7110-3p, hsa-miR-3689b-5p, hsa-miR-431-5p, hsa-miR-4797-5p, hsa-miR-4753-5p, hsa-miR-5196-3p, hsa-miR-6817-3p, hsa-miR-8081, hsa-miR-4768-3p, hsa-miR-205-5p, hsa-miR-409-3p, hsa-miR-3941, hsa-miR-9-3p, hsa-miR-26b-5p, hsa-miR-27a-3p, hsa-miR-4753-3p, hsa-miR-10a-5p, hsa-miR-4786-5p, hsa-miR-3157-5p, hsa-miR-130b-3p, hsa-miR-3174, hsa-miR-5683,
hsa-miR-320b, hsa-miR-4710, hsa-miR-655-5p, hsa-miR-200a-3p, hsa-miR-6794-3p, hsa-miR-6833-3p, hsa-miR-6765-3p, hsa-let-7f-5p, hsa-miR-183-5p, hsa-let-7d-5p, hsa-miR-92b-3p, hsa-miR-607, hsa-miR-335-5p, hsa-miR-196b-5p, hsa-miR-4758-5p, hsa-miR-1178-3p, hsa-miR-7852-3p, hsa-miR-3689e, hsa-miR-769-5p, hsa-miR-377-5p, hsa-let-7i-5p, hsa-miR-4768-5p
